Organism: Homo sapiens
Source: Enrichr library PFOCR Pathways 2023
Set type: genes read from a pathway figure of a published paper
Resource: https://pfocr.wikipathways.org/

Genes (11):
- BRAF (B-Raf proto-oncogene, serine/threonine kinase)
- CDK4 (cyclin dependent kinase 4)
- CDK6 (cyclin dependent kinase 6)
- EGFR (epidermal growth factor receptor)
- GRB2 (growth factor receptor bound protein 2)
- HES1 (hes family bHLH transcription factor 1)
- IRF6 (interferon regulatory factor 6)
- MTOR (mechanistic target of rapamycin kinase)
- PLP2 (proteolipid protein 2)
- PTEN (phosphatase and tensin homolog)
- RASA1 (RAS p21 protein activator 1)

Gene set: PMC7916193 F6
Study: PMC7916193
